Organism: Saccharomyces cerevisiae
Source: YeastEnrichr library GO Molecular Function 2018
Set type: genes annotated to a Gene Ontology molecular function

Genes (34):
- BMT2 (25S rRNA (adenine2142-N1)-methyltransferase)
- BMT5 (25S rRNA (uracil2634-N3)-methyltransferase)
- BMT6 (25S rRNA (uracil2843-N3)-methyltransferase)
- BUD23 (18S rRNA (guanine1575-N7)-methyltransferase)
- CHO2 (phosphatidylethanolamine N-methyltransferase)
- CRG1 (S-adenosylmethionine-dependent methyltransferase)
- DPH5 (diphthine synthase)
- EFM2 (S-adenosylmethionine-dependent methyltransferase)
- EFM6 (putative protein-lysine N-methyltransferase)
- ERG6 (sterol 24-C-methyltransferase)
- HPM1 (protein-histidine N-methyltransferase)
- IRC15 (Irc15p)
- MET1 (uroporphyrinogen-III C-methyltransferase)
- MHT1 (S-adenosylmethionine-homocysteine S-methyltransferase MHT1)
- MTQ1 (S-adenosylmethionine-dependent methyltransferase)
- MTQ2 (S-adenosylmethionine-dependent methyltransferase)
- NNT1 (S-adenosylmethionine-dependent methyltransferase)
- NOP1 (rRNA methyltransferase NOP1)
- OMS1 (putative RNA methyltransferase)
- OPI3 (bifunctional phosphatidyl-N-methylethanolamine N-methyltransferase/phosphatidyl-N-dimethylethanolamine N-methyltransferase)
- PPM1 (leucine carboxy methyltransferase)
- RKM5 (S-adenosylmethionine-dependent methyltransferase)
- RMT2 (protein-arginine N5-methyltransferase)
- SAM4 (S-adenosylmethionine-homocysteine S-methyltransferase SAM4)
- SET5 (S-adenosylmethionine-dependent methyltransferase)
- STE14 (protein-S-isoprenylcysteine carboxyl O-methyltransferase)
- TMT1 (trans-aconitate 3-methyltransferase)
- TRM10 (tRNA (guanine(9)-N(1))-methyltransferase)
- TRM11 (tRNA (guanine-N2-)-methyltransferase)
- TRM12 (tRNA(Phe) (4-demethylwyosine(37)-C(7)) aminocarboxypropyltransferase)
- TRM3 (tRNA (guanosine(18)-2'-O)-methyltransferase)
- YMR027W (putative methyltransferase)
- YMR209C (uncharacterized protein)
- YNL092W (S-adenosylmethionine-dependent methyltransferase)

Gene set: S-adenosylmethionine-dependent methyltransferase activity (GO:0008757)
